Gene set: effects
Species: Homo sapiens
Database: Harmonizome dataset GeneRIF Biological Term Annotations
Set type: biological term
Association: gene-biological term associations from literature-supported statements describing functions of genes
Measurement: association by literature curation

Genes (2459):
NUDT16, CYP4F2, CCN4, MIR125B2, SLC2A10, PTX3, TRG, OPTN, NRG4, SGK1, ZBTB7A, RFXANK, SOX10, ALDH1A3, CAMP, NLRP1, DPP8, B3GAT2, BLOC1S1, BNIP3, IL9, CFTR, NHERF2, BAG6, ADAM8,
ATP7A, FBXW7, MIR193A, NMB, SLC15A2, CYP24A1, SLC35B3, RND3, CHIA, RB1CC1, ADCY5, RAD51, RPS6KA1, GLI1, MIR122, RAPGEF3, F13A1, PDK2, IL17D, NOS2, RECQL5, AGRP, MTNR1B, HLA-B, LIN28B,
CAMK4, JAKMIP1, MAPK13, CKS1B, MIR103A1, MIR153-1, ERCC4, SFTPA1, SOX2, EDIL3, TLR4, ATP2A2, CD14, TOMM40, ANGPT2, CDX2, GSK3A, FGFR2, CCR5, XIAP, IL13RA1, TOB2, DIP2A, BMP2, TBX21,
EREG, ST2, CYP26B1, PPA1, PANX1, FOXO1, ALAD, ITPA, STC1, CASR, PSMD4, NDEL1, NPS, NAIP, SERPINB5, KHDRBS1, BCL10, ACOT12, CASP9, SLC25A5, AMD1, FGF5, PDE9A, PCSK2, COL2A1,
ITM2B, ORM1, EPHB2, RNASE3, P2RX7, NPR2, SET, TRPV5, CXADR, LMNA, CABP1, GHR, AGER, TGFBR3, SSTR2, UGT1A1, PTEN, KDM6B, OPRM1, NUP88, TFAP2B, HSD11B2, PI3, ATF2, IKZF3,
KCNN4, TNFSF13B, FGF12, MIR200C, SRR, LCN2, SOST, UGT1A9, RAG1, NEDD4L, GSK3B, MT-ND2, STMN1, MIR558, HRH2, SLC6A2, ALK, MYH11, PTTG1, GJB1, MIRLET7A3, CHRNB4, EZR, GRHL3, GABRA5,
GLRA1, EDNRA, CCK, WT1, MIR137, DNM1, ACTC1, IL21, CLEC1B, SAR1A, ERRFI1, KLC1, POLR2G, HDAC1, MVK, SLC15A1, FASN, KCNJ1, IL17A, IRAK1, MIR28, NKX2-5, NQO1, ATF1, CTSB,
PRKAA2, TGFA, ATP1A2, SLPI, MME, CTSA, CXCR2, CCN2, SLC22A11, RAF1, RETN, RAC1, CDH5, CHEK2, IGFBP6, PON1, LAMA1, SRPK2, GCLC, DEFB4A, DEFB126, INPPL1, APOC1, PCBP1, SEMA7A,
MIR181A2, HSF1, PRKCH, ITGB3, GREM1, NEIL2, EZH2, SMAD6, PRDM1, SLC5A1, TRADD, PHOX2B, FGFRL1, ARL6IP5, CAMKK2, TAS2R43, JAG1, CTNNB1, MSTN, PRKG1, AMH, STAT5B, MAP2K2, NOX4, GNA13,
CGA, KMT5B, ERBB3, ELAVL1, ADAM10, BDNF, RLN2, GATA5, INSIG2, PDGFB, PLIN1, CYP27B1, MMP3, ATR, CD200R1, AGTRAP, IGFBP4, KCNJ11, MIR503, ZBTB16, ERCC3, MAPK8IP1, PLAUR, MAPK3, GCSAM,
ETFB, RNF207, SOCS3, IDH1, APOB, NR3C2, TWIST1, DUSP1, EPHX1, PTGES3, SELL, MGMT, PHLDA1, EDNRB, KLK1, STIM1, POR, FYN, ZEB2, ADH1A, PDGFC, WNK4, GM2A, TNFRSF10B, PPY,
SEMA4D, TEK, PLG, LRP5, P2RY6, MIR31, ITGAV, CD9, UBE2M, MBP, IL15, AKAP5, EMD, SPINK1, PON3, SFTPB, ADAM15, PTPN22, TF, MIR147B, GSTM2, GP6, STK39, CA2, CYP2C9,
CRNDE, RPL7A, IL4R, CYP2R1, CHRM1, EPOR, FSTL3, CRHR2, GAS1, SUN2, SCGB1A1, RGS2, THBS1, AMBP, NRP1, MIR424, MYCN, LOXL2, SCT, HAVCR2, MEN1, FLG, NUP98, SSTR4, KLK5,
TSC22D3, ADH5, CPS1, HLCS, MIR155, HLA-DRA, STX1A, IRF2, CXCL12, ATG5, LGALS9, FZD9, NCOA2, RNF128, GRM1, VASP, TMBIM6, PRKN, ORAI1, FZD4, IL1A, PABPN1, XIRP1, PDGFA, RBM17,
GABRA6, SLC6A3, IGF1, PAH, HLA-G, NRAS, SLC22A4, EEF2, CD34, STAT3, HEY1, PIGR, NPHP4, BRCA1, TNFRSF1A, CETP, DAD1P1, COL1A1, MAPK11, ITGAM, EEF1A2, RNF111, S100A9, TP53, RHOA,
CSTB, AR, ABCG8, DUSP6, KCNMA1, AMOT, P2RX3, MAP3K8, MIR409, PADI4, CCL3L1, AFP, LIPC, XRN1, SMAD5, ATP2A1, ITGB2, CX3CR1, GABRB2, EFEMP1, EIF4G1, MSI1, TARBP2, NRG3, ZFYVE9,
MIR124-1, CYTH3, TAC1, STAT6, UBE3B, F8, GPAT3, PAWR, EGFR, TH, MTERF1, CD74, NHP2, CALR, IL12B, BIRC3, POLB, CHRM3, PECAM1, XPA, NUAK1, NR1H3, CCL22, ADD3, SLC30A1,
ADORA2A, NR1H4, TRA2B, FMR1, RARB, IRF5, ACE, IDO1, SPRED2, SCARB1, TBP, S100A6, CLU, CRYAA, LCK, HSP90AA1, TNFSF14, CCN1, GAST, ADH1B, CNBP, PNOC, MPO, PAX5, DNAAF4,
NXF1, TNIP1, ABCA4, ATP10A, S1PR3, USP6, CHAC1, CXCR4, PRKCD, UGT2B7, MTTP, USF2, IFN1@, HTR1A, CTH, GPX4, SOCS1, ADAMTS18, PANK1, MIR183, FGF23, VRK2, ADAMTS16, EEA1, TM6SF2,
HOXA9, CCR1, NUCLEOLIN, CLC, VEGFD, ANGPTL4, TMSB10, ABCC3, PTN, PIAS3, SGK3, PLXNB1, RRM2B, DKK1, MN1, FLNB, GSTO1, SOX5, HTT, POU1F1, SRD5A1, PCCA, RIGI, ATF3, FLNA,
ID1, HPX, CNTF, SDC1, MIR98, MAP3K7, NEWENTRY, CYBA, HERPUD1, CRHR1, WWC1, PRDX3, PLCB2, CIB2, NR5A2, DBF4, CDKN2B-AS1, HNF1A, ABCC8, SLC6A1, CD200, FOXP2, USF1, TNFRSF10A, AIFM1,
APCS, KLK13, MAP3K14, VTCN1, MOS, APPL2, FSHR, DDX11, KCNK3, CCNA2, FAAH, RPS12, MYD88, NUP214, CD163, MT-ND3, ADRB3, KPNB1, XIST, KCNE5, TNFRSF9, KITLG, APLN, EIF4B, GDF9,
IFNL3, ZNF804A, CACNA1C, MIR196A2, GSN, TNFSF11, ACAT1, HLA-DPB1, DUSP4, RNH1, CAND1, KHK, PLK2, TRPC6, ANG, HRH3, TXN2, PAPPA, ATP6AP2, XRCC4, DROSHA, HSPE1, ECHS1, RB1, RAP1A,
SLC28A2, ADRA1B, SLC22A1, PTPRZ1, NELL1, SCG5, VAV1, DKC1, HLA-C, TPT1, ME2, IRS1, CHRM2, CEBPB, CUL1, ITGA4, KMO, MUC1, SPTA1, TOR1A, SERPINA5, HRAS, CALCA, SLC22A2, POLG,
SP1, ADRB2, TOP3A, KCNA2, DOK1, CDKAL1, TRIM63, ADORA3, RAP1B, HK3, AIF1, FKBP1B, CLOCK, DDX39B, PLAAT4, GALNT4, NCOA3, PAX8, BTRC, MIR223, FGA, KMT2A, PREX1, CTSG, IFIT2,
GCGR, GH2, RAB27A, GRIA1, PGR, CRYGD, PRKACA, IL18, CYP2D6, BRAF, RPTOR, AMY1B, GALC, MYB, COPS5, ARID5B, HSD17B1, RAD18, IGF2, PTK2, ARHGEF7, CST3, SIGLEC9, ARL11, NAPA,
GGT1, MUC5B, DCT, GAD1, BCL2L12, IDH2, MIR29B1, PARK7, SEL1L, ACSL1, NFATC2, TRIM21, TTLL12, FOSL1, G6PC2, NEU1, CD274, SLC10A2, PGRMC1, SIK3, CYP19A1, EGLN1, MT-ND5, PPARA, UBP1,
ZAP70, TAGLN, DLG4, PF4, REST, TFCP2L1, FNBP1L, EDN1, RELA, TAS1R3, KDM1A, RPS6KB1, IL23A, RELB, AMY1C, AKAP10, UGCG, GNAS, TNNT2, IFNG, BIRC5, TXNIP, ASB2, CSF3, CSF1R,
STAT4, LORICRIN, F12, HBEGF, DEPP1, RDX, TNFRSF4, SLCO1A2, TRB, CLCN5, PRKCG, XAF1, LIPG, MIR145, PLN, VCAM1, E2F1, MYH9, AKT2, CTCFL, ITGB5, ACAA1, CD80, UCHL1, IL1RN,
IRF9, NTN4, SOX4, BMP15, TFF1, KNG1, CPNE3, MUC5AC, WNT5A, CEBPD, HSD3B1, GRM4, FMO3, SP7, HLA-E, LRP1, IL31, FFAR1, TNFSF4, LGR5, DMBT1, PTK2B, NR1H2, ALYREF, ATP7B,
EIF4A2, BLM, NRIP1, CDK2AP2, SULF1, COL10A1, LDLR, CCR3, SMAD7, TYMP, TNFRSF12A, PROKR2, HOXB8, POMT1, KLF6, DIO2, NPPA, AICDA, BECN1, MICU2, IFNAR1, DRD1, IL11, VCAN, STAT5A,
HYOU1, IL6R, RBM5, ATP2B1, ARSB, LY96, BUB1B, TGFB1, MICA, LTF, DIRAS3, POU2F3, MAP3K5, CDH1, COL4A5, GNB3, CRYGS, SST, PRKAG3, BMX, SMAD2, DDX21, TAL1, SIX1, ZEB1,
GRM5, CDC42, CHST2, MMP13, HJV, SLC5A11, MIR17HG, WNT2, PURA, FCGR3A, PPP1CC, HIF1A, MIR7-3, ADGRB1, KCNH2, DPP4, FLT4, TXLNG, RUNX1T1, SQSTM1, ITGAL, RAB5A, EEF1A1, CCL2, STAR,
SNRK, SERPINB2, SKP2, SMOC2, BCL2L13, TGFBR2, ADH7, BSND, SLC5A8, GRIN1, HP, TGM2, ENO1, CRYBB2, DACT1, SERPINA1, TNXB, FGF21, PTPN11, MIR519B, PURB, PSMC3, CDH13, APOE, IGFBP5,
RHO, OXTR, CDC42BPA, CYP11B2, ACAP1, PTPN1, CD52, MAPK9, GSTP1, ENHO, SERPING1, P2RY2, IL23R, TOR2A, GATA3, GRB2, MIR23B, BUB1, CDKN1C, CYP11B1, HMGB2, LGALS7, POU2AF1, NEDD8, SEMA3B,
NADK, TBXA2R, ERCC1, XBP1, GLP1R, LGI1, CSF2, NRG1, TRPM2, ALB, CD81, MS4A1, MAPK1, LEP, XRCC1, GDF5, TLR8, CCND1, SPARC, CAV3, MAPK8, IL12RB2, CDKN1B, CSF2RB, TLR3,
PFN1, CFLAR, EPO, CYSLTR1, ANXA2, TOB1, CCL5, CHI3L1, ADIPOQ, DPYSL3, ANGPT1, FOXA1, APOL1, STK11, AKR1B10, GIP, DND1, MDM2, PLA2G5, GHRHR, FGF1, NFKB1, MIRLET7A1, ABCG1, LOC647859,
GGA1, SRSF2, CLDN2, PGF, ADORA1, PANK3, BAX, UXT, RASSF2, PTGDR2, MYLIP, RPS6KB2, MIR190A, TPO, FURIN, FTO, CACNA1H, GRK2, YWHAB, GJA4, XRCC3, PNPLA3, CYP2C8, SOCS2, CD28,
MADD, IFNAR2, PPIA, THBS2, SLC9A3, OGDH, MIR18A, ACO1, F2RL1, CDKN1A, F13B, PRM2, PLA2G2A, IL12RB1, TJP1, ESRRB, LASP1, BACH1, POMC, ACVRL1, ALDH1L1, MIR519C, PDGFRB, PIR, CIITA,
NPAS4, BMPR2, PRKRA, NF2, LPIN1, MIRLET7C, ZFPM1, KLK11, PIP5K1A, FERMT3, DGKH, RTN4, MUTYH, MEX3B, INHBE, SRSF1, SPRY1, TCF3, SNCG, MMP2, NOD2, TAP2, CLDN4, ITGA2B, CTSK,
NTRK1, CD47, CNGB3, MYO1A, LILRB1, BGLAP, KLK14, SCN1A, IL16, RAB41, RXRA, NRP2, TNFRSF11B, IL5RA, MTUS1, DDX17, ANKH, SELENOH, PLOD1, ETS1, HTR2C, KIR2DL2, MIRLET7A2, TRIM29, PIK3R3,
IRF1, CGB3, CLEC7A, BCR, RPL39, SNAI2, HSD11B1, HTR7, INSR, CYBB, SELPLG, PDX1, REG1B, PAK1, SMAD3, ARRB2, PEBP1, DSG1, CDK2, MAPK10, TSG101, NOS1AP, ARFGEF1, RALBP1, S100A8,
SMN2, NEURL1, SLC2A4, PYY, CYP2B6, PTGS1, SMURF1, MIR194-2, AHSG, VEGFA, HCN2, ABCC1, MYO5B, GATA1, VN1R17P, SIRT2, IRF6, CD86, RASSF1, VRK3, DCN, ABCB4, ACTN3, BHLHE41, CCL19,
TMPRSS2, DTL, BST2, PFKFB2, GLB1, ITGA9, CCL17, CAPN1, TNFSF13, VLDLR, ROCK2, LRRC4, MIR200A, IRF4, IL6, PPP1R12A, PRKAB1, IGFBP2, PITX2, GPR32, EIF5A, DYNC1H1, IL25, HSPA5, CNR1,
HCRTR2, APOL2, RTN4R, EIF4EBP1, CALD1, TRERF1, RHEB, KCNH1, GHRH, ATOH7, CEBPE, GHSR, SIM2, HLA-A, CXCL13, MIR15A, CDK1, RUNX3, PCSK6, HMOX1, MAGEB2, MIR193B, IKBKG, GKN1, LRRK2,
DDIT3, SSTR1, HNF4A, TP63, MLF1, HEYL, CNTNAP2, SMO, SIRT3, CCL13, YY1AP1, KRAS, TNFAIP6, HPRT1, DYSF, SMAD4, KCNIP2, SLA, ID2, KCTD10, POU4F2, PFN2, WNT3A, KAT2B, RANBP9,
PTGER2, SRD5A2, C3, MCOLN1, ATP8B1, CEP290, ERBB4, CELA2A, NME1, PPARD, ITGA5, RPL39L, ALDH2, FOS, BAMBI, TP73, PCSK9, NOL3, CRHBP, HSPD1, ERCC2, PTPN6, CASQ2, MYO6, IL17F,
CDK4, ZNF217, MIR27A, SERPINE1, EPHX2, IER3, SLC2A1, ARPC2, TNNC1, SPHK1, RAD50, SH2D1B, AIRE, HOXA1, SCN4A, ABCA1, SLC2A9, ATRX, CD33, PDPK1, ESR2, ARAP2, MBOAT4, SS18, HTR1B,
PLAT, MIR138-1, KISS1, COL7A1, MFN2, MTOR, PRL, IRGM, BAG1, SIRT1, NGFR, PAX2, F2, HLA-DPA1, SEPTIN7, RGMB, DRD4, APOC2, PRKAR1A, MIA, CHRNB2, NOX1, PTGFRN, DLX3, TNF,
F2R, CR1, CCDC88A, PLA2G7, APEX1, RUNX1, SHC3, HEPACAM, KCNIP4, PHGDH, FOSL2, MIR449A, TRPV1, ETS2, SPRY2, SELP, MIR545, CSMD1, SFPQ, GPX2, SLC39A4, URGCP, TFPI, KRT8, GNRHR,
PICALM, SAT1, TSC2, GABRA4, PTAFR, NPSR1, SIAH1, PRINS, HTR1F, BID, TOP2A, HBA1, CCKAR, ANXA1, OXER1, LTC4S, IL2RA, DSC2, IL17B, TIAM1, DHCR24, FGF7, SEPTIN11, KCNA3, ADSS2,
HNRNPA1, YWHAQ, TCF7L2, IGHE, H2AX, SSX2, EGF, ADRA1D, PDCD1, MIR24-2, MIR203A, PRKAA1, FGF4, CDX1, TDO2, XPO1, BCL2L1, TFAP2A, WRN, TKTL1, TPH1, CRCP, EPS8, RSPO1, HCRT,
ERG, ACKR3, MKNK1, KIR2DL3, ADAMTS13, IAPP, GALNT14, CSNK1A1, PLIN3, EPHA3, HHEX, LGALS3, FCER1A, BAD, KLF4, HLA-F, PLAU, MIR519A1, SLC26A5, NCOA1, NAT2, NPFFR2, ATG16L1, RORA, CTSS,
SLC28A3, TIMP3, BTG2, CXCR3, MAPT, TRPM4, CXCL10, IL2, EFNA5, TIGIT, S100A4, MT-CO1, PRNP, MT-ND1, PTGES2, HAVCR1, MIR210, AGTR2, FTH1, SERPINC1, ADM, THEMIS2, MIR9-3, ALDH3B1, HSPG2,
TXK, APOA4, HRH4, PARP1, LCE3C, NHERF1, ASS1, FOXL2, CD82, AKT1, P2RY1, GSTM1, GABBR1, F7, SCFV, FAS, GAPDH, GRM2, TM4SF5, DSP, EIF4A1, DLL4, CYP1B1, TREM1, HOXA5,
MRM2, MIR27B, MVP, ARID1A, ANGPTL3, DTNBP1, SLCO1B1, ADGRE2, SATB2, RBM10, ARHGAP45, GHRL, CHRNA6, MSX2, A2M, STEAP4, SUN1, SDC4, PPP1CA, CKMT2, TXNRD1, OXR1, IFNA2, RNF123, IL13RA2,
PHB1, SRC, GSTA4, DAPK1, RHOJ, PLCE1, VIPR2, MC1R, POLR1B, UCP1, IFT57, SAA1, PSMD14, AIMP1, SLC10A1, CDK2AP1, GPC3, KCNK9, BAK1, HAND2, SLC5A5, CFH, H3C14, ACTA2, CLDN1,
FHIT, RAN, PINK1, PIK3CG, JUND, CHFR, MIR23A, RNASEL, TLR7, REG4, NFS1, ZNF451, PTGFR, CRYAB, KDR, MIR215, UCP3, COPS4, IL17RD, HFE, NGB, MIR181B1, ATF4, GNRH1, DSPP,
NTRK2, CYP3A5, IL33R, BCHE, MIR106B, ABCG2, ABCG5, HTR2B, LZTS1, CKB, SARM1, SIGLEC8, SSTR5, LIN28A, CHEK1, KCNE2, ST8SIA1, MIR205, ATP6V0A1, CHGA, ETV6, F5, SBNO2, CA14, EP300,
CASP2, CRYBB1, CELF1, MIR423, MIR152, WWTR1, CHUK, NODAL, AGTR1, OCLN, PNKP, CAT, EPCAM, SLURP1, ATOH1, NOD1, ACSL4, VEGFC, KDM5A, IDUA, TIMP1, RBM4, MIR329-1, SLC28A1, TTN,
BMAL1, BTK, CXCR6, SCN9A, SCN5A, ALOX5, ASGR1, DEFA1, PDCD5, FIS1, PAX4, FOXM1, CCR7, ANKK1, IL21R, ITLN1, CHRNA2, ADORA2B, AGXT, DEFB1, OSCP1, MTRR, FOXE1, CDKN2A, BTNL2,
JAK2, SREBF1, PML, HCN4, SMOX, GALE, TBX5, NOS1, CCL26, NAA10, RET, MUC2, CHMP2B, CAPN3, CCNB2, WNT6, SFRP2, SLC40A1, EFNB1, TRAF1, INF2, SERPINH1, ATOX1, BCL2, NPR3,
NOP10, IL10RB, NANOG, TSC1, DDX5, APP, RFTN1, TPPP, MIR16-1, INHBB, ZNF395, CMKLR1, HPSE, AGR2, CXCL9, PTGS2, LCE3D, MIR7-1, TAP1, GPC5, SMAD1, CDK5RAP3, DNMT1, DBH, PRKDC,
FGF18, ERCC6, RAD51C, SOAT1, SLC16A1, IGFBP3, SULF2, OGA, MIR7-2, MIR494, POMT2, GAS6, CD36, ACHE, LMO2, UMOD, TRPV6, BMP7, ACE2, PTP4A3, CCL4, TRIB3, PRG2, HGF, WNT16,
MPL, TG, CLCN1, ERN1, IGSF8, UGT2B15, MECP2, TMEM18, PPARGC1A, IVL, MYL9, DEFB103B, DAB1, NGF, ENPP1, CAV1, PTPRJ, HSPB6, MAOB, PLK1, TNFRSF1B, SFN, MIR126, GSTT1, TSHR,
SLC47A1, RPRM, TYRO3, TNFRSF11A, KCND2, ITGA2, CASP8AP2, MIR375, AURKB, GJB3, IFNB1, CACNA1A, MMP9, RAB11A, DRD3, SP3, TNC, SNAP25, ITGB4, TNFSF15, SRSF5, TCL1A, SPRED1, GRK5, HMGCR,
FTL, GSS, MAP2K6, EMP2, CNR2, FBRS, FST, KCNK10, MPG, ADAMTS5, DOK5, LTBR, FCMR, CHKA, MMP1, PIN1, DIAPH1, XDH, RAP1GDS1, TPSAB1, PSMB5, EIF2AK4, IL33, CACNA1D, ARHGDIA,
SGK2, LIN7B, RS1, FGFR1, APOC3, PIM1, PF4V1, ATXN3, GAK, MIR17, MTA1, MIR326, COP1, SEPTIN9, SIN3B, SLC29A1, CCN6, CEACAM1, GPR15, GNLY, MAP2K1, KCNE4, TFRC, UBA7, NFATC1,
VDR, IKZF1, PTGER1, NPM1, POU2F1, NR5A1, MAP2K5, OSM, ATRAID, TAS1R2, CXCL8, REG1A, GRN, PID1, EIF2B4, CHRNA3, NPY, SLC16A4, PARN, NFE2L2, CASP7, ARHGAP35, TP53I11, IL22RA1, TES,
IL32, FHL2, NR1I3, PCMT1, VRK1, ARG2, TYMS, GABRA2, IGF2R, CHST11, HEY2, AHCYL1, FGG, SLC25A20, CD207, AQP1, TERT, OLR1, CYP2E1, UGT1A6, SLC25A4, PDK1, TRPA1, FABP2, MDM4,
EGLN3, ZNF148, LHCGR, ABCB11, WNT7A, ALOX15, MIR125B1, LCP2, IL13, PIGF, SNCA, CD40, NAMPT, PIK3R1, PHLPP2, SFRP1, SLC19A1, NDN, PDLIM1, IFNA1, TSNAX, HSPB8, PPM1D, FLT1, SERPINB4,
TBC1D4, ITGA6, IL11RA, YAP1, FSHB, CXCR5, GPX1, SH3GL1, MIR34A, KLF2, APLP2, TRA, P2RY12, REL, MIR192, CRB1, ICOSLG, ABL1, TGFB3, DLL1, MAOA, CYTH2, CD79A, F10, INHBC,
SCN2A, P2RX4, KMT5C, MAD2L1, IL22, GZMB, AHI1, ISCA1, DISC1, HAX1, ASIC3, KLK10, MIR100, CITED2, POU5F1, PCP4, ADSL, BMPR1A, CA4, PER3, NEK2, ATM, GRIN2A, IL24, MLH1,
VKORC1, FCGR2B, KCNIP3, PRX, SOD2, ITGB1, CHRM4, ANGPT4, PROCR, PPP1R14A, BCCIP, CCNB1, P2RX1, ACYP2, GDNF, CCNE1, ASIP, TGFBR1, CSNK2A1, GDF15, APOA1, AHSP, ERBB2, MSMB, CKM,
BACE1, PANK2, CYP2A6, TNFSF10, FBLN1, HLA-DRB1, ANPEP, PLK3, CYP3A4, AMOTL1, HOXB13, CLDN7, TUBB3, ADRB1, MMP8, HRG, CAMSAP2, ITGAD, WFS1, VWF, SIRT6, ABCC2, PROC, SERPINF1, SLC35A3,
AQP5, ARHGEF10L, MAD2L1BP, KRT12, PRLR, NAT1, DYX8, PTHLH, HPN, TTC3, ST13, TSLP, LNPEP, IL10, STK10, ACACB, RAD52, CDON, BCO1, CHD7, DICER1, ITGAX, LCE3B, CDK9, ATP1A1,
H19, PRKCB, FOXG1, UBIAD1, TFAM, CYP1A1, SLC6A4, CD38, ADH1C, DNMT3B, SIM1, F11, ST14, SLC26A3, LILRB2, DEK, HLA-DQB1, CD24, SLC4A4, FLT3LG, NPHP1, NCOA4, SMPD1, ESM1, PCYT1A,
ADA, GJA1, KAT5, PTH, GRIN2B, TRIM22, OXT, CXCL5, JARID2, POT1, SFTPD, GH1, ATP13A2, PRKCI, APOA5, RGCC, MAT1A, MEST, S100B, COL1A2, DAG1, HES1, HAMP, SOX11, CDK5R1,
TPMT, FXN, PPP3CB, DLK1, FPR2, DVL2, LTA, HCAR2, WNT4, ADIPOR1, BMP4, F9, HDLBP, CD79B, LEPR, RAPGEF4, LPA, HTR3A, CBS, KRT14, FGB, PPARG, ADGRA2, TNFSF9, MIR214,
MIR101-1, HBA2, DAO, CIDEA, FOXP3, LDB3, PRKCE, PAK4, GAD2, PNMT, MEIS2, HSPB1, IL7, CDKN2B, KLRC1, CCR2, HDAC2, ADAMTS1, LPL, CYSLTR2, GC, CRABP1, RBP4, RUNX2, SLC1A1,
OGT, ELF2, FKBP5, NOTCH1, CEBPA, F3, SCTR, PKM, MIR378A, MTR, PER1, DKK3, GNA12, NUDT5, MEF2D, TGFB2, IGF1R, OPRK1, PNLIP, CHRNA7, DLC1, NOTCH4, ID3, MT-TL1, MCAM,
COMT, WDR77, KDM4A, BMP6, BMI1, PRKCZ, RARRES2, ROBO1, MITF, CHRND, TRIM16, MEFV, SLC11A1, PICK1, SLC4A5, CIDEC, MTDH, ABCA2, ANK3, NTS, ALDH7A1, KARS1, CREBBP, ICAM1, FOXO3,
CRTC2, PHLPP1, DEFA5, STX4, TIE1, SLC47A2, ABCB1, PROK1, MBD2, RBX1, FADD, RCAN1, SLC22A12, TNFAIP3, FEZ1, ITGA3, P2RY11, OCA2, NOTCH2, PTGDR, TLR9, PAFAH2, OGG1, CCL11, CTLA4,
MCHR1, FABP7, BRCA2, CD4, CA9, CAMSAP1, NDE1, RASA1, GPAT4, S1PR2, NR3C1, HSD3B2, BIRC7, NPW, GCK, KCNQ3, MTHFR, GLRA2, DSG2, DAOA-AS1, CCR6, ZPR1, SNCAIP, ROCK1, ELK1,
HOXB4, KCNJ5, MYBPC3, CASP3, HAND1, ACKR5, AREG, TNS1, NPR1, S100A7, SLC9A1, JUNB, TTF1, USP25, COL3A1, DCK, ATAT1, SRSF7, AMY1A, PAX3, ARPC3, GCG, PON2, ETFA, MET,
EPB41L2, LRP6, LEPQTL1, NDRG1, ERAP1, CCDC6, PSEN1, MICU1, BHLHE40, HMGB1, NDP, PLIN2, YWHAZ, AGT, NPY2R, PRRX1, ORAI3, TYR, SCARB2, TMPO, WEE1, CDK16, FGF10, ADAM17, FASLG,
VIP, KLRK1, PELI1, NTF3, CD55, NR1I2, ECE1, RXFP1, CSF1, PIM2, BSG, SI, SLC26A2, CMA1, SLC22A5, SGCE, TNFSF12, FN1, HDAC3, IL2RB, PRKCA, TOP1, IL7R, COMP, MARCKS,
CD44, MBL2, MMP28, HDGF, MYH7, GPR55, SLC30A8, ZBED4, CHRNA5, SLC1A2, IL1B, NPHS1, ERCC8, CREB1, TNNI3, DPP9, NPY1R, HOXD10, RGS4, BANK1, JUP, ANXA5, APC, ESR1, ADD1,
IGFBP1, CASP1, PSG1, FXYD2, EPAS1, ISL2, PALB2, TUBA1B, IL27, SLC25A27, CCKBR, CASP6, KCNJ2, SERPINB9, ALOX12, JUN, MCL1, HCRTR1, CRH, TPH2, IL4, SMARCB1, APLNR, KCTD8, CYP2J2,
MUC17, ENG, F2RL2, PRODH, RBM6, SHH, GATA4, OPRD1, FLII, AS3MT, TXN, NFAT5, RARA, REN, TACR1, C2, CYP1A2, VHL, SLC38A8, ELANE, PTH1R, FBXO32, BIN1, EIF2AK2, EPHA2,
TIMP2, RHPN2, EGFL7, DHCR7, BDKRB2, CD1D, LMO4, BEST1, AK1, SMYD1, FBN1, WNK1, MAPK14, NKX3-1, DGAT1, CYP4A11, SLC16A2, NOS3, CHRNA4, GKN3P, CRK, GDF2, DAOA, JAK1, TLX1,
GJB2, C5, LRP8, SMURF2, MKNK2, RIPK1, CELA3B, MIR200B, MAP3K1, VIPR1, PCK1, GAL, HOMER1, ADRA2A, GPER1, MUC16, MC4R, CTF1, MAP3K3, CD40LG, ALPI, PPP2CA, HSPA4, NFKBIL1, MIR429,
UGT1A, MIR202, EXOC6B, GUCY1A2, NPY4R, NT5C3A, SERPINA6, HBB, CCL3, YBX1, INHBA, CFB, GFRA1, CYP2C19, SETD1A, HABP2, SSX1, ADRA2B, COL4A6, MIR134, CRY2, CYP11A1, STAT1, MSH2, KAT2A,
MIF, IFI6, TRAF2, AHR, APOBEC3G, IFNL1, CREBZF, MIR301B, DRD5, NCAM1, MX1, TRIM5, FERMT1, STUB1, TPM1, SEMA3A, GRP, NPPB, LCAT, KSR2, AKR1C3, GSR, NCS1, GGCX, NF1,
HDAC6, INS, FILIP1L, NUDT1, PAK2, CAVIN4, ABCC4, SHBG, AVP, HBG2, PIK3CA, UCP2, ICOS, OXCT1, CDC25C, ARFGEF2, ACACA, TLR2, DRD2, MTMR2, MYOC, HLX, PRF1, NAGS, TBX3,
APPL1, IGFBP7, IGFALS, SPRY4, EIF4E, FGF2, ARX, LYZ, SULT2B1, SPP1, MMP7, SYK, PRDX1, HLA-DQA1, TSPYL5, BMPR1B, KIR3DL2, B2M, CASP8, CRYBA1, IRF7, BCL2A1, HTR5A, HTR2A, CXCL16,
MIR21, ALPL, LIF, MIR519A2, CSK, NR0B2, ORAI2, ANGPTL2, AURKA, MAPK7, BCL6, ERCC5, ARMS2, KIT, CPOX, HMGA2, SOD1, GPR61, SLC45A2, NR4A1, GSTA1, CALCR, NBN, MIR194-1, ALDH3A1,
HPGD, IL20, PCSK1, PXN, MIR132, PPOX, ASCL2, NPAS3, S1PR1, PPP3R2, HNRNPD, CD63, MYC, FKBP1A, UTS2, PTGER4, KEAP1, UHRF1, APOA2, SHMT1, KLF11, TK2, TMPRSS9, IL15RA, AJUBA,
AQP2, BANF1, DCUN1D1, DPYD, IRAK4, KCNQ1, CD59, ARF6, CRP
